microRNA set: CTD-2269F5.1
Species: Homo sapiens
Database: miEAA, NPInter mature

microRNAs (1):
hsa-miR-106a-3p
